Organism: Caenorhabditis elegans
Source: Alliance of Genome Resources curated wild-type expression

Genes expressed here (2):
- egl-18 (Putative transcription factor egl-18): (Nematoda Life Stage, in situ reporter) PMID:11532911
- elt-6 (Transcription factor elt-6): (Nematoda Life Stage, in situ reporter) PMID:11532911

Structure: MSaapapp
embryonic cell
Identifier: WBbt:0006635
Parent terms: is a embryonic cell
